prohibitin
Homo sapiens, Harmonizome dataset GeneRIF Biological Term Annotations

Set type: biological term
Association: gene-biological term associations from literature-supported statements describing functions of genes
Measurement: association by literature curation

Genes (27):
VDR, MIR26A1, ERLIN2, HDAC1, YY1, OMA1, CASP7, HSF1, E2F1, CDKN1B, ERLIN1, MIR27A, IL2, BASP1, PHB1, CALR, CTNNB1, CSNK1E, TP53, CSNK1D, SMARCA4, TP53I3, ERP29, PHB2, RNF2,
BRAF, NCOR1
